PD119775
Homo sapiens, Probes & Drugs

Targets (19):
- 1272966: biochemical pActivity 6.04
- CA: biochemical pActivity 7.12; cellular pActivity 7.12
- CA1 (carbonic anhydrase 1): biochemical pActivity 5.08
- CA12 (carbonic anhydrase 12): biochemical pActivity 8.96
- CA13 (carbonic anhydrase 13): biochemical pActivity 7.3
- CA14 (carbonic anhydrase 14): biochemical pActivity 6.75
- CA15: biochemical pActivity 7.1
- CA2 (carbonic anhydrase 2): biochemical pActivity 7.22
- CA4 (carbonic anhydrase 4): biochemical pActivity 6.4
- CA5A (carbonic anhydrase 5A): biochemical pActivity 5.03
- CA5B (carbonic anhydrase 5B): biochemical pActivity 5.38
- CA6 (carbonic anhydrase 6): biochemical pActivity 7.02
- CA7 (carbonic anhydrase 7): biochemical pActivity 7.12
- CA9 (carbonic anhydrase 9): biochemical pActivity 6.61
- CAN2: biochemical pActivity 6.09
- CYNT: biochemical pActivity 5.9
- MTCA1: biochemical pActivity 5.06
- MTCA2: biochemical pActivity 4.54
- NCE103: biochemical pActivity 6.41
